TNFSF15 (Homo sapiens): relations recorded in curated interaction databases

TNFSF15 interacts with HTRA2 (IntAct) [PMID 32814053]; HTT (IntAct) [PMID 32814053]; JUN (IntAct) [PMID 23642711]; SP4 (IntAct) [PMID 33179750]; TNFRSF25 (IntAct/DIP/BioGRID/HPRD) [PMID 11911831, 21300286]; TNFRSF6B (IntAct/DIP/BioGRID/HPRD) [PMID 11911831, 21300286].